# TBX22 (T-box transcription factor 22)

Organism: Homo sapiens
Source: ChEA3 tissue library, ovary
Content: genes co-expressed with the factor in samples of this tissue

Co-expressed genes (300):
C1orf87, DYNLT5, AGTR2, MEIKIN, MAP3K19, DNAI3, MMP26, WDR49, CLEC12A, NXPH1, TP53TG3, P2RY13, ZBBX, EDDM3A, PRAMEF4, OR6K6, OR51T1, DEFB121, RP11-1396O13.15, CFAP61, OR4C13, VN2R1P, FAM81B, OTOL1, LACRT,
OR4C10P, LGALS16, AWAT1, SPZ1, TAS2R7, DNAH12, SLC15A5, IFNA7, OR56A5, UBTFL7, TRAV26-1, TRGJP2, TTC23L, OR4C9P, RP11-404J24.1, OR2L13, SPINT4, TOPAZ1, DEFB115, TRAV12-3, FABP9, WFDC9, OR6C3, RP11-652G5.2, BPIFB6,
TAS2R8, OR4K13, CABS1, OR4K8P, DEFB109B, OR4F4, API5P2, SAXO1, OR51B6, RP4-801G22.2, OR4X1, CIMIP6, OR52K1, OR6C4, OR51K1P, OR52J3, SPATA16, BMX, CNTN6, OR10A5, SI, RP11-163O19.1, OR5K3, GLT6D1, SATL1,
PLCZ1, OR8A1, RIT2, ELSPBP1, OR4F17, OR51E1, SPDYE22P, OR5BS1, IL36B, OR4F21, KCNK18, TRAJ50, CH17-264B6.4, UOX, OR1B1, OR51D1, RP11-758G22.2, AC243790.1, OR10J5, DEFB108A, KLRC2, ZC2HC1B, SUMO1P1, OR4G2P, SCN10A,
OR13C3, DEFB118, TMPRSS11F, TAS2R9, GOLGA8F, KRTAP25-1, OR1D2, LALBA, RP11-513D4.1, OR52B2, ERVV-1, DCT, TAFA4, GSTA7P, CPA6, OR2T33, IFNA10, OR6K4P, TARDBPP2, OR2AK2, OR10Z1, OR1N1, CDH12P2, OR12D1, WFDC6,
CTD-2132H18.5, PPP1R36, SPAG17, PDZK1P1, OR10A2, OR52E2, OVCH1, RP11-137P24.5, FRMPD2B, NBPF6, SEMG1, GABRR3, GPRC6A, OR52A5, OR2T6, RSPO2, ACSM4, IGKV1OR2-118, OR2AP1, OVOS2P, OR2H1, PSMA8, IL22, OR2W1, OR51G1,
PGBP, IGKV1OR1-1, AC171558.2, RP11-119D9.4, OR2L5, RP13-157F18.2, OR52W1, SLC10A6, SPANXN4, SMG1P6, OR52I2, RP11-754I20.3, PRAMEF10, DEFB108D, C1orf94, OR2T12, IFNA4, OR4C5, REXO1L2P, OR10H4, PLSCR5, CFAP141, NBPF7P, GSTA3, SPATA31D3,
OR4F3, NPIPB9, OR51A7, NEBL, OR4M1, RP11-481N16.1, DAZL, KIR3DL2, OR14C36, OR6C1, DPPA3P2, OR4H12P, OR8B12, MYOZ2, CPO, ATP13A5, OR5H1, PLPPR1, CABP5, BMS1P3, UBTFL5, SSU72L3, AMBN, PPIAL4E, KRTAP20-3,
OR4K15, ADAM7, NF1P1, RP11-294C11.1, OR6C2, OR2M2, CYLC1, PDE6C, ADAD1, ENTHD1, ZFHX4, RP11-656G20.1, FABP12, OR56B1, SPDYE7P, TSBP1, TG, CR1L, SMG1P5, DEFB104A, BFSP2, TRIM53CP, DEFB104B, OR10J4, OR2T4,
OR4C2P, OR1E2, TPTE2P3, ZNF705B, OR2M4, OR56B2, CCNYL3, RP11-1396O13.13, TNP1, NMS, AC104389.32, OR4X2, FSBP, SULT1C3, CCR5, OR4F7P, TRAV34, DNASE2B, BTG4, OR5H7P, EI24P2, PTPN20CP, IGKV1OR22-5, KIR3DL1, DDX4,
OR4N2, DEFB106B, OR52D1, OR10J3, OR10J1, OR2T2, TRIM64C, RGPD2, KIR3DL3, RP11-294C11.9, BMS1P2, FAM106C, NLRP14, COL21A1, ZNF705CP, C18orf63, MROH2B, RP11-440D17.1, TRIM51JP, AC125634.1, CCDC190, CSMD3, ARHGEF33, TPTE2, RP11-1396O13.14,
RFX6, OR52E6, BMS1P10, ABBA01000934.1, SPANXN3, PPIAL4F, CCDC196, PRAMEF27, GPX5, RGS22, OR2M3, GSTA6P, FCRLA, OR4F8P, POTEB2, POTEB, PATE1, OR2L2, TRIM43B, TCP11X3P, HNRNPCL2, ZP2, TRGJ1, TRGJ2, OR1L4
